Set: membrane fusion (GO:0061025)
Species: Saccharomyces cerevisiae
Database: YeastEnrichr library GO Biological Process 2018
Set type: genes annotated to a Gene Ontology biological process

Genes (46):
USO1, MDM30, IVY1, SHP1, MSO1, NYV1, VAC8, CMD1, DNM1, SEC18, BPT1, VAM6, VTC4, VAM3, OPT2, PEP3, TRX1, VTC1, SEC17, SWF1, UGO1, VTC2, VPS3, VPS1, PHO80,
YTA12, VTC3, VPS16, ATG8, PBI2, VPS33, YCF1, VPS41, YKT6, PAH1, CLN3, VAM10, TRX2, VTI1, YHR138C, VAM7, PEP5, MGM1, AFG3, FZO1, PFA3
